microRNA set: Xpr1
Species: Mus musculus
Database: miEAA, miRTarBase mature

microRNAs (13):
mmu-miR-298-5p mmu-miR-466d-5p mmu-miR-34b-5p mmu-miR-24-3p mmu-miR-466k mmu-miR-466i-5p mmu-miR-362-5p mmu-miR-758-3p mmu-miR-30e-5p mmu-miR-223-3p mmu-miR-425-5p mmu-miR-340-5p mmu-miR-466l-5p
